Organism: Homo sapiens
Source: ChEA3 tissue library, retina
Content: genes co-expressed with the factor in samples of this tissue

Co-expressed genes (300):
C4orf50, KCNT1, ACTR3B, TTBK1, ZBTB7C, GALNTL6, MINAR2, GRID1, PHACTR3, GSTM5, SSUH2, NYAP2, DNAH10, PER2, GABRA2, ABCG5, HS3ST2, MYOM2, SCN4B, IRAK1BP1, NTM, SCN2B, NPHP1, CCDC40, OPN4,
OR2L13, SELENOV, HS3ST1, RP11-43F13.1, HECW1, CYP2A13, OR7E11P, ANKRD45, UNC79, VIPR1, TRPV6, GRID2, PARP11, FAM221B, FAM27E3, SLC2A9, FAM110D, XKR4, ADAM7, ZNF501, CCDC127, GABRA6, OR7E47P, SGSM1, GXYLT1P4,
OR52E8, PRMT8, MDS2, DAB1, GRM2, SNX29P2, KLHDC9, GRM7, OVCH1, RP11-481A20.10, PPT2, RP11-60C6.3, CDHR2, CACNA1I, ALG1L2, AACSP1, RP11-507M3.1, DPY19L1P2, PMCHL1, SPATA31G1, ENPP6, RAB6C-AS1, BTBD7P1, CFAP65, SPMIP5,
LPAR5, IL5RA, GRM4, ZNF441, TCAM1P, FAM182B, OR52W1, RP11-403F21.4, CACNA1C, PBLD, CTXN2, OTOG, SFT2D3, ADRA1A, FOLH1, ERP27, ZFP82, OR4C5, AC004381.8, ZNF157, C12orf56, PTCHD1, SNX27, RP11-1109M24.14, SCB-64M4.1,
KB-1980E6.2, TRIM26BP, G6PC1, GCM1, MGAT4EP, TSBP1, DGKB, CCR6, MCPH1, LRRC10, TRPC6P1, OR7E115P, PIWIL1, RP11-12A20.6, AC110926.4, C8orf74, CNPY1, GGT3P, SLITRK3, AC131263.1, ZBTB49, NTRK3, HMGB1P32, UST, MTND2P21,
TLX1, GALNTL5, A1CF, RP11-15J23.1, AC027612.6, AC093826.1, LILRB5, AL121578.7, HTR3A, RP11-797H7.1, ASB14, MTND1P11, GSG1L, OR10G3, CRTAM, PYHIN5P, TERB1, SIGLEC11, C1orf105, HNRNPA1P73, SATL1, RP4-673D20.3, OR5I1, HLA-DRB6, BP-2189O9.2,
GPR156, TRBV7-3, GAGE2A, SLC7A9, SYT14, CTD-2132H18.5, CCDC27, SPMIP2, GOLGA6A, FCGR1A, NFAM1, SCUBE2, RESP18, OTUD6A, RAD9B, SLC36A3, RP11-294C11.8, UGT1A7, GS1-124K5.2, RP11-54P19.1, CCDC63, DMC1, MTND2P24, KRTAP6-3, USP29,
RP11-114G11.3, NLRP12, HSD3B1, OR10H3, DMBT1L1, FAM27D1, RP11-119H12.3, FAM227B, ZNF804B, CXorf51B, NBPF6, POLHP1, RP11-30P21.2, RNF152, KRTAP21-4P, MTCO1P9, GRIP2, ACSM3, RPL23AP53, SPACA7, MTCO1P48, OR52A1, SSX2B, ADAM18, CSTL1,
LYPD5, FNDC7, RP11-15B24.5, AGAP12P, ZNF345, HNRNPA3P4, RP11-17E4.1, CTTNBP2, RPL34P3, LRRC25, CFAP97D1, ARIH2OS, RP11-613H2.1, RP11-358D17.1, ADAM2, PTPN20CP, RP11-88L20.1, IFT38, ANO3, AC115115.4, PBOV1, UBTFL11, LL0XNC01-16G2.1, ITIH4, SCRG1,
AC072061.2, RP11-177B4.1, UBE2L5, CYP2A6, MTND4P26, AP000866.1, MMAA, KCNJ9, CCL16, ANP32D, RP11-432M8.5, AKR1B10P2, GOLGA6L1, RP11-666A1.7, RBM20, ATP6AP1L, KRT126P, TREM2, LINC03042, AKAP4, GGT4P, ANTXRL, MTND3P2, KCNH8, RP11-548K12.2,
ADAM20P1, LILRA4, OR4C7P, RP11-554L12.3, TECTB, CD247, OR1F12P, SLC15A1, RP11-536C10.13, HNRNPA3P11, DNM1P34, OR1J1, RP11-365F18.3, GFRAL, KRT16P2, ASGR2, IGHVII-20-3, RP11-480I12.9, FOXI2, GEMIN6, LY6G5C, GABRB2, RP1-223H12.5, CHRND, ZNF479,
IFNNP, RP11-586D19.1, RP11-787P24.4, LL22NC03-80A10.11, AXDND1, RGSL1, RP11-652G5.1, XRCC6P4, MTND6P2, RP1-27O5.3, ANKS1B, RP11-668G10.2, NEUROD2, MTATP6P16, CIBAR1P2, MTND3P25, OR2M7, RP11-216M21.1, MTCO2P9, PRR30, ATP8B4, MIXL1, TSGA13, MTCO1P25, CD300LD

Transcription factor: ZMAT4 (zinc finger matrin-type 4)
